Organism: Homo sapiens
Source: ChEA3 tissue library, lung
Content: genes co-expressed with the factor in samples of this tissue

Co-expressed genes (300):
TBX5, EDNRA, TBX2, RASL12, PCDHGC3, LAMA4, GDF10, PLPP3, FBLN5, FZD1, WNT2, KANK2, FAM162B, SCN7A, SVEP1, ADGRA2, ZCCHC24, TBX4, RSPO2, FIBIN, FBXL7, TEK, PDGFRA, DDR2, ITGA8,
NYNRIN, ADH1B, PCDHGB7, SEMA6D, LHFPL6, TSPAN9, MEOX2, EDNRB, GRK5, NID1, LIFR, ABCA8, BMP5, MYH10, C1QTNF7, DCHS1, GPC3, PDZRN3, DENND2A, VSTM4, DCN, EPB41L2, PRDM6, PTH1R, ADD1,
PRICKLE2, CNRIP1, CLEC14A, LTBP4, KCTD12, COL6A6, OLFML3, ARHGEF40, MAMDC2, PIEZO2, HEG1, A2M, MYLK, PDGFRB, APLNR, CDO1, TIMP3, ADGRL2, PRSS35, VEGFD, LDB2, NDN, SASH1, CYYR1, PTPRG,
ARHGEF17, PARVA, FBLN1, NES, FERMT2, LRCH2, ADAMTS7, PRKG1, TBX3, ACVRL1, ADAMTS8, TNS2, SGCD, FOXF2, PLAGL1, STXBP6, TMEM47, COL13A1, PCDH12, RBFOX2, LBH, RHOJ, TBC1D2B, CD93, BMPR2,
PCDH18, RUNX1T1, MMP2, GRIA1, DLC1, FBN1, TRAK2, DAAM2, IGSF10, MRC2, PMP22, C14orf132, NKD1, EFCC1, DACH1, COL16A1, JAM2, CDH5, CTDSP2, CPED1, LAMA2, RECK, PTPN21, NBL1, SLIT2,
COL21A1, LAMB2, ROBO2, GAB1, EMILIN1, EPAS1, TSHZ3, MOXD1, CLIC4, EFEMP2, ARHGAP31, CYBRD1, COL3A1, MXRA8, PKD2, SCN4B, NFIX, SGCG, ZBTB4, HSPA12B, PTPRD, PLPPR4, ANGPT1, JCAD, HLX,
KDR, TCF4, PRELP, FAT4, CSRP1, NR2F1, EGFL6, EOGT, STARD13, ZBTB47, CTTNBP2, CD34, ECM2, PALM2AKAP2, HEPH, FAM13C, HECTD2, COL14A1, CCDC8, SNAI2, SH3D19, FHL1, TNS1, LRP1, SPARCL1,
PCOLCE, ADARB1, AOC3, F10, HGF, SPON1, ZNF423, YAP1, RBMS2, TSPAN12, NPR2, ZNF300P1, SH3PXD2A, ENG, SLIT3, ADAMTS2, RAMP2, ARAP3, OLFML1, BMPER, TIMP2, ERG, ROBO4, TRPC6, CALCRL,
TMEM119, ANXA6, CLEC3B, CCDC50, RPS6KA2, GLT8D2, LYVE1, LDB1, C1QTNF5, IL11RA, CAB39L, THRA, ANGPTL2, DACT1, LTBP1, ABI3BP, ARMCX1, FSTL1, FRY, SPARC, SCARB2, TWSG1, HCFC2, TNFRSF19, CHN1,
ANTXR1, TGFB3, IL1R1, ATOH8, CLMP, ADAMTS1, PPP1R3C, EHD2, ARHGEF15, KCNK3, TACC1, MOCS1, SLC12A4, NHSL1, PLEKHH2, AXIN2, DPYSL2, APCDD1, SELENOP, LMCD1, HECW2, THSD1, OSR1, PRX, ARHGAP28,
GUCY1A2, TTC28, DOCK4, RBMS3, PDE5A, NDST1, LAPTM4A, DPT, AGTR1, IL33, QKI, FRZB, SHROOM4, MAP4, SEMA6A, SIK2, COL6A3, RGL1, CDH11, HOXB3, GPSM1, MME, TMEM98, CNTN3, COL5A3,
HEYL, C1orf198, CAVIN1, TCAF1, PTPRB, ARMCX2, RNF146, SSTR1, NOTCH4, NREP, ROR2, TMEM132C, MEF2A, GIMAP8, PTCH1, NID2, ENPEP, GNB4, ACE, PLPP1, PAPSS2, CTIF, RP5-1052I5.2, FMNL3, SHC3

Transcription factor: TCF21 (transcription factor 21)
